Phenotype: Ventricular septal defect
Organism: Homo sapiens
Source: Human Phenotype Ontology gene annotations (part 1 of 2)
A hole between the two bottom chambers (ventricles) of the heart. The defect is centered around the most superior aspect of the ventricular septum.
Identifier: HP:0001629
Synonyms: Hole in heart wall separating two lower heart chambers; Ventricular septal defects; Ventriculoseptal defect; VSD
Parent terms: is a Abnormal ventricular septum morphology
Child terms with annotated genes: Inlet ventricular septal defect (1); Muscular ventricular septal defect (31); Subarterial ventricular septal defect (1); Perimembranous ventricular septal defect (29)

Genes with this phenotype in their diseases (524):
- FOXC2: lymphedema-distichiasis syndrome (OMIM:153400, 1/6)
- RIT1 (Ras like without CAAX 1): Noonan syndrome 8 (OMIM:615355, 10/16)
- UBR7: Li-Campeau syndrome (OMIM:619189, 2/7)
- BAZ1B (bromodomain adjacent to zinc finger domain 1B): Williams syndrome (ORPHA:904, occasional)
- RPL5: Diamond-Blackfan anemia (ORPHA:124, occasional); Diamond-Blackfan anemia 6 (OMIM:612561)
- STX1A: Williams syndrome (ORPHA:904, occasional)
- DTNA: left ventricular noncompaction 1 (OMIM:604169, 5/6)
- CHMP1A: pontocerebellar hypoplasia type 8 (OMIM:614961, 1/6)
- SCN1B: Early infantile developmental and epileptic encephalopathy (ORPHA:1934, very rare)
- SIK1: Early infantile developmental and epileptic encephalopathy (ORPHA:1934, very rare)
- PDHA1: Pyruvate dehydrogenase E1-alpha deficiency (ORPHA:79243, occasional)
- PPM1D: intellectual developmental disorder with gastrointestinal difficulties and high pain threshold (OMIM:617450, 1/14)
- BCOR: microphthalmia, syndromic 2 (OMIM:300166, 2/3)
- STRA6: microphthalmia, syndromic 9 (OMIM:601186, 1/3)
- HDAC8: Cornelia de Lange syndrome (ORPHA:199, occasional)
- CDC45: Meier-Gorlin syndrome 7 (OMIM:617063, 3/15)
- NF1: Neurofibromatosis type 1 due to NF1 mutation or intragenic deletion (ORPHA:363700, very rare); neurofibromatosis type 1 (OMIM:162200, 2/223)
- TPR: intellectual developmental disorder, autosomal recessive 79 (OMIM:620393, 1/2)
- CLIP2: Williams syndrome (ORPHA:904, occasional)
- RPL11: Diamond-Blackfan anemia (ORPHA:124, occasional); Diamond-Blackfan anemia 7 (OMIM:612562)
- TRIO: intellectual developmental disorder, autosomal dominant 44, with microcephaly (OMIM:617061, 1/4)
- BUD23: Williams syndrome (ORPHA:904, occasional)
- PPP1R13L: arrhythmogenic cardiomyopathy with variable ectodermal abnormalities (OMIM:620519, 2/14)
- NKX2-5 (NK2 homeobox 5): atrial septal defect 7 (OMIM:108900, 2/34); Ventricular Septal Defect 3 (OMIM:614432, 5/5); Hypoplastic Left Heart Syndrome 2 (OMIM:614435)
- DDX59 (DEAD-box helicase 59): orofaciodigital syndrome V (OMIM:174300, 1/3)
- PEX11B: Zellweger syndrome (ORPHA:912, occasional)
- KIFBP: Goldberg-Shprintzen syndrome (OMIM:609460, 1/5)
- FGFRL1 (fibroblast growth factor receptor like 1): Wolf-Hirschhorn syndrome (OMIM:194190)
- ARCN1: short stature, rhizomelic, with microcephaly, micrognathia, and developmental delay (OMIM:617164, 1/4)
- PIGP: Early infantile developmental and epileptic encephalopathy (ORPHA:1934, very rare)
- TTC7A: Combined immunodeficiency-multiple intestinal atresia (ORPHA:436252, very rare); gastrointestinal defects and immunodeficiency syndrome 1 (OMIM:243150, 1/16)
- PKD1L1: heterotaxy, visceral, 8, autosomal (OMIM:617205, 3/3)
- PIEZO2: Marden-Walker syndrome (ORPHA:2461, occasional)
- GGCX: Hereditary combined deficiency of vitamin K-dependent clotting factors (ORPHA:98434, very rare)
- EXT2 (exostosin glycosyltransferase 2): seizures-scoliosis-macrocephaly syndrome (OMIM:616682, 2/3)
- DBR1: Trichothiodystrophy (ORPHA:33364, occasional)
- ALDH3A2: Sjögren-Larsson syndrome (ORPHA:816, very rare)
- RAP1B: thrombocytopenia 11 with multiple congenital anomalies and dysmorphic facies (OMIM:620654, 1/5)
- FANCI: Fanconi anemia complementation group I (OMIM:609053, 3/3)
- PNKP (polynucleotide kinase 3'-phosphatase): Early infantile developmental and epileptic encephalopathy (ORPHA:1934, very rare)
- ERCC2: Trichothiodystrophy (ORPHA:33364, occasional)
- MICU1: proximal myopathy with extrapyramidal signs (OMIM:615673, 2/13)
- ZRSR2: orofaciodigital syndrome 21 (OMIM:301132, 1/7)
- PRKACA: Ellis-Van Creveld syndrome (ORPHA:289, frequent)
- ADA2: Diamond-Blackfan anemia (ORPHA:124, occasional)
- TRAIP: Seckel syndrome 9 (OMIM:616777)
- TARS1: Trichothiodystrophy (ORPHA:33364, occasional)
- NAA20: intellectual developmental disorder, autosomal recessive 73 (OMIM:619717, 2/5)
- HCCS: linear skin defects with multiple congenital anomalies 1 (OMIM:309801)
- GTF2IRD2: Williams syndrome (ORPHA:904, occasional)
- LONP1: CODAS syndrome (OMIM:600373); Pyruvate dehydrogenase E1-alpha deficiency (ORPHA:79243, occasional); CODAS syndrome (ORPHA:1458, occasional)
- SALL1: Townes-Brocks syndrome 1 (OMIM:107480, 3/25)
- ARVCF: 22q11.2 deletion syndrome (ORPHA:567, very frequent)
- PACS2: developmental and epileptic encephalopathy, 66 (OMIM:618067, 1/14)
- ERBB3 (erb-b2 receptor tyrosine kinase 3): lethal congenital contracture syndrome 2 (OMIM:607598, occasional)
- GPC6: autosomal recessive omodysplasia (OMIM:258315)
- FLI1: Jacobsen syndrome (ORPHA:2308, frequent)
- SPEN: Radio-Tartaglia syndrome (OMIM:619312, 3/32)
- CAMK2A (calcium/calmodulin dependent protein kinase II alpha): intellectual developmental disorder, autosomal dominant 53 (OMIM:617798, 1/14)
- OTUD6B: intellectual developmental disorder with dysmorphic facies, seizures, and distal limb anomalies (OMIM:617452, 2/6); Early-onset seizures-distal limb anomalies-facial dysmorphism-global developmental delay syndrome (ORPHA:505237, occasional)
- WAC (WW domain containing adaptor with coiled-coil): Facial dysmorphism-developmental delay-behavioral abnormalities syndrome due to 10p11.21p12.31 microdeletion (ORPHA:284169, occasional)
- GDF1: congenital heart defects, multiple types, 6 (OMIM:613854); right atrial isomerism (OMIM:208530)
- TSR2: Diamond-Blackfan anemia (ORPHA:124, occasional)
- DOHH: neurodevelopmental disorder with microcephaly, cerebral atrophy, and visual impairment (OMIM:620066, 2/5)
- BAP1: Kury-Isidor syndrome (OMIM:619762, 1/11)
- RARB: microphthalmia, syndromic 12 (OMIM:615524)
- APC2 (APC regulator of Wnt signaling pathway 2): Sotos syndrome (ORPHA:821, occasional)
- PEX14: Zellweger syndrome (ORPHA:912, occasional)
- ADAMTS10: Weill-Marchesani syndrome 1 (OMIM:277600); Weill-Marchesani syndrome (ORPHA:3449, occasional)
- VAC14: Yunis-Varon syndrome (ORPHA:3472, frequent)
- TBX1: 22q11.2 duplication syndrome (ORPHA:1727, occasional); velocardiofacial syndrome (OMIM:192430); 22q11.2 deletion syndrome (ORPHA:567, very frequent); 1 more
- CCDC32: cardiofacioneurodevelopmental syndrome (OMIM:619123, 1/2)
- UMPS: orotic aciduria (OMIM:258900, occasional)
- ARHGAP31: Adams-Oliver syndrome 1 (OMIM:100300)
- CTCF (CCCTC-binding factor): CTCF-related neurodevelopmental disorder (OMIM:615502, 2/2)
- STAMBP: microcephaly-capillary malformation syndrome (OMIM:614261)
- SMARCC2 (SWI/SNF related BAF chromatin remodeling complex subunit C2): Coffin-Siris syndrome (ORPHA:1465, occasional)
- TRRAP: developmental delay with or without dysmorphic facies and autism (OMIM:618454, 5/24)
- ODAD3: primary ciliary dyskinesia 30 (OMIM:616037, 1/5)
- POLR1A: acrofacial dysostosis Cincinnati type (OMIM:616462, 3/14)
- SLC6A11: Proximal 3p25.3 microdeletion syndrome (ORPHA:435638, occasional)
- RPL18: Diamond-Blackfan anemia (ORPHA:124, occasional)
- PI4KA: Combined immunodeficiency-multiple intestinal atresia (ORPHA:436252, very rare)
- ESS2: velocardiofacial syndrome (OMIM:192430)
- ELN: cutis laxa, autosomal dominant 1 (OMIM:123700, 1/3); Williams syndrome (ORPHA:904, occasional); Williams-Beuren syndrome (OMIM:194050, occasional)
- NAE1: neurodevelopmental disorder with dysmorphic facies and ischiopubic hypoplasia (OMIM:620210, 1/4)
- SATB2: SATB2-associated syndrome due to a chromosomal rearrangement (ORPHA:251028, occasional)
- NAV3: neurodevelopmental disorder with poor or absent speech, dysmorphic facies, and behavioral abnormalities (OMIM:621182, 1/9)
- SALL4: Duane-radial ray syndrome (OMIM:607323)
- SHANK3: Phelan-McDermid syndrome (OMIM:606232, occasional)
- RNU4ATAC: microcephalic osteodysplastic primordial dwarfism type I (OMIM:210710, 1/10); Roifman syndrome (OMIM:616651, 1/6)
- DDX11: Warsaw breakage syndrome (OMIM:613398, 1/1)
- KAT8: Li-Ghorbani-Weisz-Hubshman syndrome (OMIM:618974, 1/9)
- RPS20: Diamond-Blackfan anemia (ORPHA:124, occasional)
- PEX1: peroxisome biogenesis disorder 1A (Zellweger) (OMIM:214100); Zellweger syndrome (ORPHA:912, occasional)
- SLC37A4 (solute carrier family 37 member 4): congenital disorder of glycosylation, type IIw (OMIM:619525, 2/7)
- GATA5 (GATA binding protein 5): congenital heart defects, multiple types, 5 (OMIM:617912, 6/10)
- MED25: congenital cataract-microcephaly-nevus flammeus simplex-severe intellectual disability syndrome (OMIM:616449, 1/6); Basel-Vanagaite-Smirin-Yosef syndrome (ORPHA:464738, occasional)
- NONO: intellectual developmental disorder, X-linked, syndromic 34 (OMIM:300967); Macrocephaly-intellectual disability-left ventricular non compaction syndrome (ORPHA:466791, occasional)
- SIX6: anophthalmia/microphthalmia-esophageal atresia syndrome (OMIM:206900)
- FEM1B: neurodevelopmental disorder with behavioral, ear, and skeletal abnormalities (OMIM:621263, 1/5)
- CRB2: ventriculomegaly-cystic kidney disease (OMIM:219730, 1/6)
- NEDD4L: periventricular nodular heterotopia 7 (OMIM:617201, 1/7)
- SEC24C: 22q11.2 deletion syndrome (ORPHA:567, very frequent)
- ANKRD11: 16q24.3 microdeletion syndrome (ORPHA:261250, occasional)
- CKAP2L: Filippi syndrome (OMIM:272440); Filippi syndrome (ORPHA:3255, occasional)
- NSD1: Sotos syndrome (ORPHA:821, occasional); Sotos syndrome (OMIM:117550, 3/9)
- VPS35L: 3C syndrome (ORPHA:7, frequent)
- CACHD1: Davis-Wells syndrome (OMIM:621566, 1/6)
- SH3PXD2B: Frank-Ter Haar syndrome (OMIM:249420, 6/12)
- AKT3: Megalencephaly-polymicrogyria-postaxial polydactyly-hydrocephalus syndrome (ORPHA:83473, frequent)
- STAG1: intellectual developmental disorder, autosomal dominant 47 (OMIM:617635, 1/17)
- SOS1: Noonan syndrome 4 (OMIM:610733, 2/14)
- ERCC3: Trichothiodystrophy (ORPHA:33364, occasional)
- NIPBL (NIPBL cohesin loading factor): Cornelia de Lange syndrome 1 (OMIM:122470, 3/42); Cornelia de Lange syndrome (ORPHA:199, occasional)
- SOX17 (SRY-box transcription factor 17): primary pulmonary hypertension 7 (OMIM:621248, 3/20)
- CD96: C syndrome (OMIM:211750)
- CSGALNACT1 (chondroitin sulfate N-acetylgalactosaminyltransferase 1): skeletal dysplasia, mild, with joint laxity and advanced bone age (OMIM:618870, 1/2); Desbuquois syndrome (ORPHA:1425, frequent)
- DLK1: Kagami-Ogata syndrome due to maternal 14q32.2 hypermethylation (ORPHA:254534, occasional); Kagami-Ogata syndrome due to paternal uniparental disomy of chromosome 14 (ORPHA:96334, occasional)
- FRYL: Pan-Chung-Bellen syndrome (OMIM:621049, 2/14)
- IFT81: short-rib thoracic dysplasia 19 with or without polydactyly (OMIM:617895, 1/2)
- CCDC174: severe hypotonia-psychomotor developmental delay-strabismus-cardiac septal defect syndrome (OMIM:616816)
- DYRK1A: Intellectual disability syndrome due to a DYRK1A point mutation (ORPHA:464311, very rare); DYRK1A-related intellectual disability syndrome due to 21q22.13q22.2 microdeletion (ORPHA:268261, very rare)
- RPS15A: Diamond-Blackfan anemia (ORPHA:124, occasional)
- TMEM237: Joubert syndrome 14 (OMIM:614424, 1/19)
- FILIP1: neuromuscular disorder, congenital, with dysmorphic facies (OMIM:620775, 1/5)
- MYH3: contractures, pterygia, and spondylocarpotarsal fusion syndrome 1A (OMIM:178110, 2/7)
- ZNF462: Weiss-Kruszka syndrome (OMIM:618619, 4/24)
- SNAPIN: neurodevelopmental disorder with structural brain abnormalities and craniofacial abnormalities (OMIM:621393, 1/1)
- PIK3R2: Megalencephaly-polymicrogyria-postaxial polydactyly-hydrocephalus syndrome (ORPHA:83473, frequent); megalencephaly-polymicrogyria-polydactyly-hydrocephalus syndrome 1 (OMIM:603387)
- PEX13: Zellweger syndrome (ORPHA:912, occasional)
- EFTUD2: mandibulofacial dysostosis-microcephaly syndrome (OMIM:610536, occasional)
- IFT172: short-rib thoracic dysplasia 10 with or without polydactyly (OMIM:615630, occasional)
- FANCB: Fanconi anemia complementation group B (OMIM:300514, 1/6)
- ZIC3: heterotaxy, visceral, 1, X-linked (OMIM:306955, 11/12)
- PHGDH: Neu-Laxova syndrome 1 (OMIM:256520)
- SF3B4: Nager acrofacial dysostosis (OMIM:154400, 2/9)
- ATRX: alpha-thalassemia/impaired intellectual development syndrome, X-linked (OMIM:301040)
- CANT1: Desbuquois syndrome (ORPHA:1425, frequent)
- PRKACB: Ellis-Van Creveld syndrome (ORPHA:289, frequent)
- CPLX1: Wolf-Hirschhorn syndrome (OMIM:194190)
- COMT: 22q11.2 deletion syndrome (ORPHA:567, very frequent)
- GDF6: Isolated Klippel-Feil syndrome (ORPHA:2345, occasional)
- TBX5: Holt-Oram syndrome (ORPHA:392, frequent); Holt-Oram syndrome (OMIM:142900, 56/125)
- SKIC3: Trichohepatoenteric syndrome (ORPHA:84064, very rare); trichohepatoenteric syndrome 1 (OMIM:222470, 1/12)
- CIROP: visceral heterotaxy 12 (OMIM:619702, 3/21)
- VIPAS39: arthrogryposis, renal dysfunction, and cholestasis 2 (OMIM:613404)
- EP300: Rubinstein-Taybi syndrome due to EP300 haploinsufficiency (ORPHA:353284, occasional); Rubinstein-Taybi syndrome due to CREBBP mutations (OMIM:180849, 1/5)
- TFAP2B: Char syndrome (ORPHA:46627, occasional)
- CIROZ: visceral heterotaxy 14 (OMIM:621080, 4/16)
- NEK1: short-rib thoracic dysplasia 6 with or without polydactyly (OMIM:263520, occasional)
- FGFR2: Apert syndrome (OMIM:101200)
- DLL4: Adams-Oliver syndrome 6 (OMIM:616589, 2/23)
- SKIC2: Trichohepatoenteric syndrome (ORPHA:84064, very rare)
- SLF2: Atelis syndrome 1 (OMIM:620184, 1/7)
- HIRA: 22q11.2 deletion syndrome (ORPHA:567, very frequent)
- SPECC1L: SPECC1L-related hypertelorism syndrome (ORPHA:1519, occasional); Teebi hypertelorism syndrome 1 (OMIM:145420, 2/2)
- TNFRSF11A: Dysosteosclerosis (ORPHA:1782, very frequent)
- EVC2: Ellis-Van Creveld syndrome (ORPHA:289, frequent)
- PAH: Maternal phenylketonuria syndrome (ORPHA:2209, occasional)
- MYOCD: megabladder, congenital (OMIM:618719, 2/14)
- TAB2: congenital heart defects, multiple types, 2 (OMIM:614980)
- EXOC2: neurodevelopmental disorder with dysmorphic facies and cerebellar hypoplasia (OMIM:619306, 1/3)
- PQBP1: Renpenning syndrome (OMIM:309500)
- TGDS: Catel-Manzke syndrome (OMIM:616145, 2/7); Pierre-Robin sequence-Manzke dysostosis-clinodactyly of the index finger syndrome (ORPHA:1388, frequent)
- ARSL: Brachytelephalangic chondrodysplasia punctata (ORPHA:79345, very rare)
- PPP1CB: Noonan syndrome-like disorder with loose anagen hair 2 (OMIM:617506, 1/1)
- RNU2-2: developmental and epileptic encephalopathy 119 (OMIM:621304, 1/1)
- RPS24: Diamond-Blackfan anemia (ORPHA:124, occasional)
- SLC32A1: Early infantile developmental and epileptic encephalopathy (ORPHA:1934, very rare)
- CDKL5: Early infantile developmental and epileptic encephalopathy (ORPHA:1934, very rare)
- PLXND1 (plexin D1): Common arterial trunk (ORPHA:3384, frequent)
- MED12: cholestasis-pigmentary retinopathy-cleft palate syndrome (OMIM:301068, 1/4); intellectual developmental disorder, X-linked, syndromic, Lujan-Fryns type (OMIM:309520); Hardikar syndrome (ORPHA:1415, occasional)
- DPF2: Coffin-Siris syndrome 7 (OMIM:618027, 1/8); Coffin-Siris syndrome (ORPHA:1465, occasional)
- AMOTL1: craniofaciocardiohepatic syndrome (OMIM:621192, 1/1)
- PSMD12 (proteasome 26S subunit, non-ATPase 12): Stankiewicz-Isidor syndrome (OMIM:617516, 1/6)
- SMAD4: Myhre syndrome (OMIM:139210, 1/8)
- UGGT1: Congenital disorder of glycosylation, type IICC (OMIM:621381, 2/2)
- RFC2: Williams syndrome (ORPHA:904, occasional)
- TIAM1 (TIAM Rac1 associated GEF 1): neurodevelopmental disorder with language delay and seizures (OMIM:619908, 1/5)
- ADAMTS17: Weill-Marchesani syndrome (ORPHA:3449, occasional)
- XYLT2: Spondylo-ocular syndrome (ORPHA:85194, frequent)
- KRAS: Noonan syndrome 3 (OMIM:609942, 1/5)
- CARS1: Trichothiodystrophy (ORPHA:33364, occasional)
- SNRPB: Cerebrocostomandibular syndrome (ORPHA:1393, occasional); cerebrocostomandibular syndrome (OMIM:117650)
- PPFIBP1: neurodevelopmental disorder with seizures, microcephaly, and brain abnormalities (OMIM:620024, 2/16)
- ERI1: spondyloepimetaphyseal dysplasia, Guo-Campeau type (OMIM:620663, 1/1)
- SMARCD1: Coffin-Siris syndrome (ORPHA:1465, occasional)
- RPS29: Diamond-Blackfan anemia (ORPHA:124, occasional)
- SOS2: Noonan syndrome 9 (OMIM:616559, 1/5)
- NSD2: Wolf-Hirschhorn syndrome (OMIM:194190)
- TP63: ankyloblepharon-ectodermal defects-cleft lip/palate syndrome (OMIM:106260)
- SOX2: anophthalmia/microphthalmia-esophageal atresia syndrome (OMIM:206900); Anophthalmia/microphthalmia-esophageal atresia syndrome (ORPHA:77298, occasional)
- MYCN: Megalencephaly-Polydactyly Syndrome (OMIM:620748, 1/2); Feingold syndrome type 1 (OMIM:164280, 2/77)
- SMARCA4: intellectual disability, autosomal dominant 16 (OMIM:614609, 3/12); Coffin-Siris syndrome (ORPHA:1465, occasional)
- PORCN: Focal dermal hypoplasia (ORPHA:2092, very rare)
- AFF4: cognitive impairment - coarse facies - heart defects - obesity - pulmonary involvement - short stature - skeletal dysplasia syndrome (OMIM:616368, 2/3); Cognitive impairment-coarse facies-heart defects-obesity-pulmonary involvement-short stature-skeletal dysplasia syndrome (ORPHA:444077, frequent)
- ZEB2: Mowat-Wilson syndrome (OMIM:235730); Mowat-Wilson syndrome due to a ZEB2 point mutation (ORPHA:261552, very rare)
- LTBP2: Weill-Marchesani syndrome (ORPHA:3449, occasional)
- FRA10AC1: neurodevelopmental disorder with growth retardation, dysmorphic facies, and corpus callosum abnormalities (OMIM:620113, 1/5)
- ZFX: intellectual developmental disorder, X-linked, syndromic 37 (OMIM:301118, 2/14)
- GPC3: Simpson-Golabi-Behmel syndrome (ORPHA:373, very frequent); Simpson-Golabi-Behmel syndrome type 1 (OMIM:312870, 1/1)
- POLA1: X-linked intellectual disability, van Esch type (OMIM:301030, 1/9)
- CCBE1: Hennekam lymphangiectasia-lymphedema syndrome 1 (OMIM:235510, 1/7)
- GPC4: Simpson-Golabi-Behmel syndrome (ORPHA:373, very frequent)
- NUP107: Galloway-Mowat syndrome 7 (OMIM:618348, very rare); nephrotic syndrome, type 11 (OMIM:616730, very rare)
- PLAGL1: Paternal uniparental disomy of chromosome 6 syndrome (ORPHA:96191, very frequent)
- ACVR2B: heterotaxy, visceral, 4, autosomal (OMIM:613751, 1/3)
- KMT2D: Kabuki syndrome 1 (OMIM:147920, 5/36)
- PLCH1: holoprosencephaly 14 (OMIM:619895, 2/4)
- CACNA1D: aldosterone-producing adenoma with seizures and neurological abnormalities (OMIM:615474, 1/2); Primary hyperaldosteronism-seizures-neurological abnormalities syndrome (ORPHA:369929, occasional)
- DAW1: ciliary dyskinesia, primary, 52 (OMIM:620570, 2/6)
- NEUROD2: Early infantile developmental and epileptic encephalopathy (ORPHA:1934, very rare)
- HNRNPK: Neurodevelopmental disorder-craniofacial dysmorphism-cardiac defect-skeletal anomalies syndrome due to a point mutation (ORPHA:453504, frequent); Neurodevelopmental disorder-craniofacial dysmorphism-cardiac defect-skeletal anomalies syndrome due to 9q21.3 microdeletion (ORPHA:352665, frequent)
- BRAF: Noonan syndrome 1 (OMIM:163950, 5/107)
- PEX12 (peroxisomal biogenesis factor 12): Zellweger syndrome (ORPHA:912, occasional)
- COQ4: neonatal encephalomyopathy-cardiomyopathy-respiratory distress syndrome (OMIM:616276, 1/1)
- YARS1: neurologic, endocrine, and pancreatic disease, multisystem, infantile-onset 2 (OMIM:619418, 1/7)
- SOX4: Coffin-Siris syndrome 10 (OMIM:618506, 1/4); Coffin-Siris syndrome (ORPHA:1465, occasional)
- CUX1: global developmental delay with or without impaired intellectual development (OMIM:618330, 1/9)
- DYNC2LI1: Ellis-Van Creveld syndrome (ORPHA:289, frequent)
- FBXO22: Tayoun-Maawali syndrome (OMIM:621184, 1/15)
- SLC29A3: H syndrome (OMIM:602782, 1/10); Dysosteosclerosis (ORPHA:1782, very frequent)
- ESCO2: Roberts-SC phocomelia syndrome (OMIM:268300)
- GATA6: heart defects, congenital, and other congenital anomalies (OMIM:600001, 5/15); Pancreatic hypoplasia-diabetes-congenital heart disease syndrome (ORPHA:2255, very frequent)
- MEG3: Kagami-Ogata syndrome due to maternal 14q32.2 hypermethylation (ORPHA:254534, occasional); Kagami-Ogata syndrome due to paternal uniparental disomy of chromosome 14 (ORPHA:96334, occasional)
- NIPA2: 15q11.2 microdeletion syndrome (ORPHA:261183, very rare)
- PEX2: peroxisome biogenesis disorder 5A (Zellweger) (OMIM:614866, 1/4); Zellweger syndrome (ORPHA:912, occasional)
- RPS10: Diamond-Blackfan anemia (ORPHA:124, occasional)
- FBN1: Weill-Marchesani syndrome 2, dominant (OMIM:608328); Weill-Marchesani syndrome (ORPHA:3449, occasional)
- NODAL: heterotaxy, visceral, 5, autosomal (OMIM:270100, 5/14)
- METTL27: Williams syndrome (ORPHA:904, occasional)
- DMXL2: Early infantile developmental and epileptic encephalopathy (ORPHA:1934, very rare)
- LRP5: osteoporosis-pseudoglioma syndrome (OMIM:259770)
- RAI1: PMP22-RAI1 contiguous gene duplication syndrome (ORPHA:477817, occasional)
- ZBTB7A: macrocephaly, neurodevelopmental delay, lymphoid hyperplasia, and persistent fetal hemoglobin (OMIM:619769, 1/12)
- RBMX: Severe X-linked intellectual disability, Gustavson type (ORPHA:3078, occasional)
- GJA1: Oculodentodigital dysplasia (ORPHA:2710, occasional)
- NDUFB11: linear skin defects with multiple congenital anomalies 1 (OMIM:309801)
- ATP6V1A: autosomal recessive cutis laxa type 2D (OMIM:617403, 2/3)
- B3GLCT: Peters plus syndrome (OMIM:261540)
- COX7B (cytochrome c oxidase subunit 7B): linear skin defects with multiple congenital anomalies 1 (OMIM:309801)
- RPS27: Diamond-Blackfan anemia (ORPHA:124, occasional)
- NOTCH1: aortic valve disease 1 (OMIM:109730, 2/14)
- SHOC2: Noonan syndrome-like disorder with loose anagen hair 1 (OMIM:607721, 3/33)
- IFT27: Bardet-Biedl syndrome 19 (OMIM:615996, 1/19)
- TBC1D32: Alsahan-Harris syndrome (OMIM:621307, 1/1)
- RYR1: King Denborough syndrome (OMIM:619542, 1/1)
- VKORC1: Hereditary combined deficiency of vitamin K-dependent clotting factors (ORPHA:98434, very rare)
- TAPT1: complex lethal osteochondrodysplasia (OMIM:616897)
- CEP290: Meckel syndrome 4 (OMIM:611134)
- HOXA13: Hand-foot-genital syndrome (ORPHA:2438, occasional)
- SLC12A2: Delpire-McNeill syndrome (OMIM:619083, 1/6)
- FLNB: Larsen syndrome (OMIM:150250)
- PPP2R5D: Houge-Janssens syndrome type 1 (ORPHA:457279, occasional)
- TBX3: ulnar-mammary syndrome (OMIM:181450); Ulnar-mammary syndrome (ORPHA:3138, occasional)
- FANCC: Fanconi anemia complementation group C (OMIM:227645, 1/1)
- TSHZ3: 19q13.11 microdeletion syndrome (ORPHA:217346, occasional)
- FIG4: Yunis-Varon syndrome (OMIM:216340, 1/2); Yunis-Varon syndrome (ORPHA:3472, frequent)
- UQCRFS1: mitochondrial complex III deficiency, nuclear type 10 (OMIM:618775, 1/2)
- RPS26: Diamond-Blackfan anemia (ORPHA:124, occasional); Diamond-Blackfan anemia 10 (OMIM:613309, 2/4)
- MKKS: McKusick-Kaufman syndrome (ORPHA:2473, occasional)
- CHRM3: Prune belly syndrome (ORPHA:2970, occasional)
- OTUD5: multiple congenital anomalies-neurodevelopmental syndrome, X-linked (OMIM:301056, 6/10)
- HRAS: Costello syndrome (ORPHA:3071, very frequent); Costello syndrome (OMIM:218040)
- KCNA1: Early infantile developmental and epileptic encephalopathy (ORPHA:1934, very rare)
- ZNF699: DEGCAGS syndrome (OMIM:619488, 1/13)
- NEK9: ARTHROGRYPOSIS, PERTHES DISEASE, AND UPWARD GAZE PALSY (OMIM:614262, 1/3); NEK9-related lethal skeletal dysplasia (OMIM:617022, 2/4)
- TRIM8: Early infantile developmental and epileptic encephalopathy (ORPHA:1934, very rare)
- KDM6A: Kabuki syndrome 1 (OMIM:147920, 5/36)
- RRAS2: noonan syndrome 12 (OMIM:618624, 3/9)
- BRD4 (bromodomain containing 4): Cornelia de Lange syndrome 6 (OMIM:620568, 3/17); Cornelia de Lange syndrome (ORPHA:199, occasional)
- RNU5B-1: neurodevelopmental disorder with seizures and joint laxity (OMIM:621302, 2/2)
- TM2D3: neurocardiorenal malformation syndrome (OMIM:621379, 3/3)
- FOCAD: liver disease, severe congenital (OMIM:619991, 1/14)
- ZMYM2: neurodevelopmental-craniofacial syndrome with variable renal and cardiac abnormalities (OMIM:619522, 1/19)
